PMC6156325 F4
Homo sapiens, Enrichr library PFOCR Pathways 2023

Study: PMC6156325
Set type: genes read from a pathway figure of a published paper
Resource: https://pfocr.wikipathways.org/

Genes (12):
- PSMA6 (proteasome 20S subunit alpha 6)
- PSMD11 (proteasome 26S subunit, non-ATPase 11)
- PSMD6 (proteasome 26S subunit, non-ATPase 6)
- PSMB2 (proteasome 20S subunit beta 2)
- PSMC6 (proteasome 26S subunit, ATPase 6)
- PSMA4 (proteasome 20S subunit alpha 4)
- PSMC2 (proteasome 26S subunit, ATPase 2)
- PSMC1 (proteasome 26S subunit, ATPase 1)
- PSMB4 (proteasome 20S subunit beta 4)
- PSMD2 (proteasome 26S subunit ubiquitin receptor, non-ATPase 2)
- PSMC3 (proteasome 26S subunit, ATPase 3)
- PSMC4 (proteasome 26S subunit, ATPase 4)
